Protein kinase C epsilon (PRKCE)
Therapeutic Target Database, successful target

Gene: PRKCE
Synonyms: Protein kinase C epsilon type; PKCE; PKC epsilon; NPKC-epsilon
Class: Kinase
EC number: EC 2.7.11.13
Function: Mediates cell adhesion to the extracellular matrix via integrin-dependent signaling, by mediating angiotensin-2-induced activation of integrin beta-1 (ITGB1) in cardiac fibroblasts. Phosphorylates MARCKS, which phosphorylates and activates PTK2/FAK, leading to the spread of cardiomyocytes. Involved in the control of the directional transport of ITGB1 in mesenchymal cells by phosphorylating vimentin (VIM), an intermediate filament (IF) protein. In epithelial cells, associates with and phosphorylates keratin-8 (KRT8), which induces targeting of desmoplakin at desmosomes and regulates cell-cell contact. Phosphorylates IQGAP1, which binds to CDC42, mediating epithelial cell-cell detachment prior to migration. In HeLa cells, contributes to hepatocyte growth factor (HGF)-induced cell migration, and in human corneal epithelial cells, plays a critical role in wound healing after activation by HGF. During cytokinesis, forms a complex with YWHAB, which is crucial for daughter cell separation, and facilitates abscission by a mechanism which may implicate the regulation of RHOA. In cardiac myocytes, regulates myofilament function and excitation coupling at the Z-lines, where it is indirectly associated with F-actin via interaction with COPB1. During endothelin-induced cardiomyocyte hypertrophy, mediates activation of PTK2/FAK, which is critical for cardiomyocyte survival and regulation of sarcomere length. Plays a role in the pathogenesis of dilated cardiomyopathy via persistent phosphorylation of troponin I (TNNI3). Involved in nerve growth factor (NFG)-induced neurite outgrowth and neuron morphological change independently of its kinase activity, by inhibition of RHOA pathway, activation of CDC42 and cytoskeletal rearrangement. May be involved in presynaptic facilitation by mediating phorbol ester-induced synaptic potentiation. Phosphorylates gamma-aminobutyric acid receptor subunit gamma-2 (GABRG2), which reduces the response of GABA receptors to ethanol and benzodiazepines and may mediate acute tolerance to the intoxicating effects of ethanol. Upon PMA treatment, phosphorylates the capsaicin- and heat-activated cation channel TRPV1, which is required for bradykinin-induced sensitization of the heat response in nociceptive neurons. Is able to form a complex with PDLIM5 and N-type calcium channel, and may enhance channel activities and potentiates fast synaptic transmission by phosphorylating the pore-forming alpha subunit CACNA1B (CaV2. 2). In prostate cancer cells, interacts with and phosphorylates STAT3, which increases DNA-binding and transcriptional activity of STAT3 and seems to be essential for prostate cancer cell invasion. Downstream of TLR4, plays an important role in the lipopolysaccharide (LPS)-induced immune response by phosphorylating and activating TICAM2/TRAM, which in turn activates the transcription factor IRF3 and subsequent cytokines production. In differentiating erythroid progenitors, is regulated by EPO and controls the protection against the TNFSF10/TRAIL-mediated apoptosis, via BCL2. May be involved in the regulation of the insulin-induced phosphorylation and activation of AKT1. Calcium-independent, phospholipid- and diacylglycerol (DAG)-dependent serine/threonine-protein kinase that plays essential roles in the regulation of multiple cellular processes linked to cytoskeletal proteins, such as cell adhesion, motility, migration and cell cycle, functions in neuron growth and ion channel regulation, and is involved in immune response, cancer cell invasion and regulation of apoptosis.

Drugs by highest clinical status
Approved: Meprobamate (stimulator)
Phase 2: Bryostatin-1 (activator)
Terminated: CDE-6960 (inhibitor); LY-317644 (inhibitor); RO-320432 (inhibitor)
Investigative: Phorbol 12-myristate (activator); [2,2':5',2'']Terthiophen-4-yl-methanol (inhibitor); 4-[1-(4-hydroxyphenyl)-3-methyl-1-butenyl]phenol (inhibitor); 2-(4-Hydroxy-phenyl)-3,3-diphenyl-acrylonitrile (inhibitor); [2,2':5',2'']Terthiophene-4,5''-dicarbaldehyde (inhibitor); Ro-32-0557 (inhibitor); 3-(4-Hydroxy-phenyl)-2,3-diphenyl-acrylonitrile (inhibitor); 3,3-Bis-(4-methoxy-phenyl)-2-phenyl-acrylonitrile (inhibitor); [2,2':5',2'']Terthiophene-4-carbaldehyde (inhibitor); 4-cycloheptyliden(4-hydroxyphenyl)methylphenol (inhibitor); 2,3,3-Triphenyl-acrylonitrile (inhibitor); 3,3-Bis-(4-hydroxy-phenyl)-2-phenyl-acrylonitrile (inhibitor); 4-cyclohexyliden(4-hydroxyphenyl)methylphenol (inhibitor); LY-326449 (inhibitor); 3-(indole-3-yl)-4-phenyl-1H-pyrrole-2,5-dione (inhibitor); 3,4-di-(4-methoxyphenyl)-1H-pyrrole-2,5-dione (inhibitor); 3,4-diphenyl-1H-pyrrole-2,5-dione (inhibitor); 3-(4-methoxyphenyl)-4-phenyl-1H-pyrrole-2,5-dione (inhibitor); RO-316233 (inhibitor)
